Acinetobacter baumannii ATCC 19606 = CIP 70.34 = JCM 6841: curated Gene Ontology annotations
Source: UniProt-GOA
Evidence codes: EXP inferred from experiment; IDA direct assay; IMP mutant phenotype; ISS sequence or structural similarity

cell wall organization (biological process, GO:0071555)
- mrdA (Peptidoglycan D,D-transpeptidase MrdA): acts upstream of or within, ISS

peptidoglycan biosynthetic process (biological process, GO:0009252)
- mrdA: involved in, ISS

regulation of cell shape (biological process, GO:0008360)
- mrdA: involved in, IMP PMID:36787358

response to antibiotic (biological process, GO:0046677)
- mrdA: involved in, IDA PMID:36787358

cell outer membrane (cellular component, GO:0009279)
- omp38 (Outer membrane protein Omp38): located in, EXP PMID:9928952

host cell mitochondrion (cellular component, GO:0033650)
- omp38: located in, EXP PMID:16008580

plasma membrane (cellular component, GO:0005886)
- mrdA: located in, ISS

penicillin binding (molecular function, GO:0008658)
- mrdA: enables, ISS

serine-type D-Ala-D-Ala carboxypeptidase activity (molecular function, GO:0009002)
- mrdA: enables, ISS

zinc ion binding (molecular function, GO:0008270)
- mrdA: enables, IDA PMID:36787358
